# NAD(P)HX epimerase activity

Organism: Saccharomyces cerevisiae S288C
Source: Gene Ontology annotations
Aspect: molecular function
Evidence codes: IBA biological aspect of ancestor; IDA direct assay; IEA electronic annotation

Catalysis of the reactions: (6R)-NADHX = (6S)-NADHX and (6R)-NADPHX = (6S)-NADPHX.

Genes annotated directly (1):
- NNR1 (NADHX epimerase): enables, IDA PMID:21994945; IEA; IBA

Identifier: GO:0052856
Parent terms: is a racemase and epimerase activity
